Compound: deslanoside
Species: Homo sapiens
Database: DSigDB
Evidence: approved drug, PubChem bioassay activity

Targets (10):
- TDP1 (tyrosyl-DNA phosphodiesterase 1): Potency 0.9441 uM; Potency 1.3336 uM
- ATP1B2 (ATPase Na+/K+ transporting subunit beta 2)
- FXYD2 (FXYD domain containing ion transport regulator 2)
- ATP1A3 (ATPase Na+/K+ transporting subunit alpha 3)
- AR (androgen receptor): Potency 1.1986 uM
- ATP1A2 (ATPase Na+/K+ transporting subunit alpha 2)
- ATP1B1 (ATPase Na+/K+ transporting subunit beta 1)
- ATP1A4 (ATPase Na+/K+ transporting subunit alpha 4)
- ATP1B3 (ATPase Na+/K+ transporting subunit beta 3)
- ATP1A1 (ATPase Na+/K+ transporting subunit alpha 1)
